Organism: Homo sapiens
Source: Harmonizome dataset GeneSigDB Published Gene Signatures
Set type: PubMedID
Association: gene-PubMedID associations by PubMedID of publication reporting gene signature
Measurement: association by data aggregation

Genes (79):
- ADGRE5 (adhesion G protein-coupled receptor E5)
- ALOX5 (arachidonate 5-lipoxygenase)
- ALOX5AP (arachidonate 5-lipoxygenase activating protein)
- ANPEP (alanyl aminopeptidase, membrane)
- ANXA6 (annexin A6)
- AP2B1 (adaptor related protein complex 2 subunit beta 1)
- ATP8B4 (ATPase phospholipid transporting 8B4 (putative))
- BASP1 (brain abundant membrane attached signal protein 1)
- BCL2A1 (BCL2 related protein A1)
- BEX3 (brain expressed X-linked 3)
- BEX4 (brain expressed X-linked 4)
- CCNA1 (cyclin A1)
- CD1C (CD1c molecule)
- CD34 (CD34 molecule)
- CD52 (CD52 molecule)
- CD9 (CD9 molecule)
- CEACAM6 (CEA cell adhesion molecule 6)
- CHI3L1 (chitinase 3 like 1)
- CHST12 (carbohydrate sulfotransferase 12)
- CLC (Charcot-Leyden crystal galectin)
- CLK1 (CDC like kinase 1)
- COL4A5 (collagen type IV alpha 5 chain)
- CPA3 (carboxypeptidase A3)
- CSTB (cystatin B)
- CYTL1 (cytokine like 1)
- DDIT4 (DNA damage inducible transcript 4)
- DEFA4 (defensin alpha 4)
- DGAT1 (diacylglycerol O-acyltransferase 1)
- DLK1 (delta like non-canonical Notch ligand 1)
- DSTN (destrin, actin depolymerizing factor)
- EPS8 (EGFR pathway substrate 8, signaling adaptor)
- EPX (eosinophil peroxidase)
- ETS2 (ETS proto-oncogene 2, transcription factor)
- FAM30A (family with sequence similarity 30 member A)
- GABARAPL2 (GABA type A receptor associated protein like 2)
- GCH1 (GTP cyclohydrolase 1)
- H2BC21 (H2B clustered histone 21)
- HIRA (histone cell cycle regulator)
- HK1 (hexokinase 1)
- HOXA10 (homeobox A10)
- HOXA5 (homeobox A5)
- HOXA9 (homeobox A9)
- HOXB2 (homeobox B2)
- HOXB6 (homeobox B6)
- IGFBP7 (insulin like growth factor binding protein 7)
- IGHM (immunoglobulin heavy constant mu)
- JCHAIN (joining chain of multimeric IgA and IgM)
- KLF10 (KLF transcription factor 10)
- LGALS3BP (galectin 3 binding protein)
- LTB (lymphotoxin beta)
- MEST (mesoderm specific transcript)
- MS4A6A (membrane spanning 4-domains A6A)
- NDFIP1 (Nedd4 family interacting protein 1)
- PAM (peptidylglycine alpha-amidating monooxygenase)
- PLEKHF2 (pleckstrin homology and FYVE domain containing 2)
- PNMA1 (PNMA family member 1)
- POU4F1 (POU class 4 homeobox 1)
- PPBP (pro-platelet basic protein)
- PRG2 (proteoglycan 2, pro eosinophil major basic protein)
- PRKAR2B (protein kinase cAMP-dependent type II regulatory subunit beta)
- RNASE2 (ribonuclease A family member 2)
- RNASE6 (ribonuclease A family member 6)
- RTN3 (reticulon 3)
- S100A8 (S100 calcium binding protein A8)
- S100B (S100 calcium binding protein B)
- SCHIP1 (schwannomin interacting protein 1)
- SNX10 (sorting nexin 10)
- SOCS2 (suppressor of cytokine signaling 2)
- SPINK2 (serine peptidase inhibitor Kazal type 2)
- SPINT2 (serine peptidase inhibitor, Kunitz type 2)
- STAB1 (stabilin 1)
- STK17B (serine/threonine kinase 17b)
- SYNE3 (spectrin repeat containing nuclear envelope family member 3)
- TMEM14A (transmembrane protein 14A)
- TRH (thyrotropin releasing hormone)
- TSPO (translocator protein)
- TUBB6 (tubulin beta 6 class V)
- VNN1 (vanin 1)
- ZFP36L2 (ZFP36 like 2 zinc finger CCCH-type)

Set: 20038735-TableA3
Study: PMID:20038735
Link: http://genesigdb.org/genesigdb/signaturedetail.jsp?signatureId=20038735-TableA3
